Organism: Homo sapiens
Source: miEAA, miRPathDB GO Cellular component mature

microRNAs (3):
hsa-miR-497-5p, hsa-miR-133a-3p, hsa-miR-1-3p

microRNA set: striated muscle thin filament
